positive regulation of hydrogen peroxide-mediated programmed cell death (GO:1901300)
Mus musculus, miEAA, GO Annotations indirect mature

microRNAs (15):
- mmu-miR-132-3p
- mmu-miR-17-3p
- mmu-miR-182-5p
- mmu-miR-19b-3p
- mmu-miR-212-3p
- mmu-miR-223-3p
- mmu-miR-24-3p
- mmu-miR-297a-5p
- mmu-miR-301b-3p
- mmu-miR-3065-5p
- mmu-miR-324-3p
- mmu-miR-34a-3p
- mmu-miR-362-5p
- mmu-miR-758-3p
- mmu-miR-9-5p
